Phenotype: taste bud formation
Species: Danio rerio
Database: ZFIN single-gene phenotypes, by affected structure or process
Description: The developmental process pertaining to the initial formation of the taste bud from unspecified parts. The taste bud is a specialized area of the tongue that contains taste receptors.
Identifier: GO:0061195
Parent terms: is a anatomical structure formation involved in morphogenesis; part of taste bud morphogenesis
Aspect: biological process

Genes whose perturbation gives this phenotype (3):
- ascl1a (achaete-scute family bHLH transcription factor 1a): (decreased process quality) ascl1a<t25215/t25215> ZDB-PUB-110803-16
- fgf8a (fibroblast growth factor 8a): (decreased process quality) fgf8a<ti282a/ti282a> ZDB-PUB-110803-16
- mib1 (MIB E3 ubiquitin protein ligase 1): (decreased process quality) mib1<ta52b/ta52b> ZDB-PUB-110803-16
